Gene set: cytoplasmic vesicle membrane (GO:0030659)
Species: Caenorhabditis elegans
Database: WormEnrichr library Coexpression Predicted GO Cellular Component 2018
Set type: genes predicted for the term from their co-expression with genes already linked to it

Genes (118):
- aagr-2 (P-type domain-containing protein)
- abts-1 (Anion exchange protein)
- abts-3 (Bicarbonate transporter-like transmembrane domain-containing protein)
- agef-1 (SEC7 domain-containing protein)
- aman-2 (Alpha-mannosidase)
- anc-1 (Calponin-homology (CH) domain-containing protein;KASH domain-containing protein;Nuclear anchorage protein 1)
- ape-1 (Apoptotic enhancer 1 protein)
- bar-1 (Beta-catenin/armadillo-related protein 1)
- bli-4 (Endoprotease bli-4)
- camt-1 (Calmodulin-binding transcription activator homolog 1)
- cccp-1 (CARD domain-containing protein)
- cdh-3 (Cadherin-3)
- cert-1 (Ceramide transfer protein)
- chc-1 (putative clathrin heavy chain 1)
- che-12 (Crescerin-like protein che-12)
- che-3 (Cytoplasmic dynein 2 heavy chain 1)
- clh-3 (Chloride channel protein;Chloride channel protein clh-3)
- cua-1 (P-type Cu(+) transporter)
- cyld-1 (ubiquitinyl hydrolase 1)
- daf-2 (Insulin-like receptor subunit beta;Protein kinase domain-containing protein;receptor protein-tyrosine kinase)
- daf-4 (Cell surface receptor daf-4;Serine/threonine-protein kinase receptor;receptor protein serine/threonine kinase)
- daf-8 (Smad protein daf-8)
- dapk-1 (Death-associated protein kinase dapk-1;non-specific serine/threonine protein kinase)
- depd-5 (DEP domain-containing protein)
- dyci-1 (WD_REPEATS_REGION domain-containing protein)
- eat-3 (Dynamin-like GTPase OPA1, mitochondrial)
- egl-4 (cGMP-dependent protein kinase;cGMP-dependent protein kinase egl-4)
- ehbp-1 (EH domain-binding protein 1)
- exc-5 (DH domain-containing protein)
- F11F1.1 (DUF148 domain-containing protein;SXP/RAL-2 family protein Ani s 5-like cation-binding domain-containing protein)
- F26E4.3 (putative peptidase C1-like protein F26E4.3)
- F54B3.1 (Protein SZT2)
- fmi-1 (Cadherin EGF LAG seven-pass G-type receptor fmi-1)
- frm-1 (Moesin/ezrin/radixin homolog 1)
- gcy-12 (Receptor-type guanylate cyclase gcy-12)
- gcy-18 (Receptor-type guanylate cyclase gcy-18)
- gcy-8 (Receptor-type guanylate cyclase gcy-8)
- glr-1 (Glutamate receptor 1)
- gly-2 (Alpha-1,6-mannosylglycoprotein 6-beta-N-acetylglucosaminyltransferase)
- golg-2 (Golgin subfamily A conserved domain-containing protein)
- H03A11.2 (NLPC_P60 domain-containing protein)
- hipr-1 (Huntington interacting protein related 1)
- hpo-11 (Protein kinase domain-containing protein)
- ire-1 (Serine/threonine-protein kinase;non-specific serine/threonine protein kinase)
- kin-29 (Serine/threonine-protein kinase kin-29)
- klf-1 (Kruppel-like factor 1)
- klp-13 (Kinesin-like protein)
- klp-3 (Kinesin-like protein;Kinesin-like protein klp-3)
- klp-4 (Kinesin motor domain-containing protein)
- let-23 (Receptor tyrosine-protein kinase let-23;receptor protein-tyrosine kinase)
- let-765 (Protein strawberry notch homolog)
- lfi-1 (Rootletin-like coiled-coil domain-containing protein)
- lgc-23 (Acetylcholine receptor-like protein cup-4)
- lgc-24 (Acetylcholine receptor-like protein cup-4)
- lgc-25 (Acetylcholine receptor-like protein cup-4)
- lgc-26 (Acetylcholine receptor-like protein cup-4)
- lgc-28 (Acetylcholine receptor-like protein cup-4)
- lgc-36 (Ligand-Gated ion Channel)
- lgc-4 (Ligand-gated ion channel 4)
- lim-9 (LIM domain protein;LIM zinc-binding domain-containing protein;Protein espinas)
- lrp-1 (Low-density lipoprotein receptor-related protein)
- lrp-2 (EGF-like domain-containing protein)
- marc-6 (RING-type E3 ubiquitin transferase)
- mca-3 (Calcium-transporting ATPase)
- mgl-2 (G-protein coupled receptors family 3 profile domain-containing protein)
- mpz-1 (PDZ domain-containing protein)
- mrp-1 (ABC-type glutathione-S-conjugate transporter)
- mup-4 (Transmembrane matrix receptor MUP-4)
- myo-1 (Myosin-1)
- ncr-1 (NPC intracellular cholesterol transporter 1 homolog 1)
- npr-28 (G-protein coupled receptors family 1 profile domain-containing protein)
- osm-10 (Major sperm protein)
- osm-5 (Intraflagellar transport protein 88 homolog)
- pad-1 (Protein pad-1)
- par-4 (Serine/threonine-protein kinase par-4)
- pck-2 (Phosphoenolpyruvate carboxykinase)
- plx-1 (Sema domain-containing protein)
- pmr-1 (Calcium-transporting ATPase)
- ppk-3 (1-phosphatidylinositol-3-phosphate 5-kinase)
- psme-4 (Proteasome activator complex subunit 4)
- ptc-1 (Protein patched homolog 1;SSD domain-containing protein)
- rabx-5 (Rab5 GDP/GTP exchange factor)
- rme-8 (J domain-containing protein)
- rpm-1 (E3 ubiquitin-protein ligase rpm-1)
- sax-7 (Fibronectin type-III domain-containing protein;Neuroglian)
- scd-2 (ALK tyrosine kinase receptor homolog scd-2)
- sel-2 (Putative neurobeachin homolog)
- skn-1 (BZIP domain-containing protein;Protein skinhead-1)
- slo-2 (RCK N-terminal domain-containing protein)
- sma-10 (Leucine-rich repeats and immunoglobulin-like domains protein sma-10)
- sma-9 (Transcription factor sma-9)
- smg-1 (Serine/threonine-protein kinase smg-1)
- smp-2 (Sema domain-containing protein)
- sms-1 (Phosphatidylcholine:ceramide cholinephosphotransferase 1)
- snx-27 (Sorting nexin-27)
- soap-1 (HEAT repeat-containing protein 5B)
- T05H10.1 (Ubiquitin carboxyl-terminal hydrolase 47)
- tat-5 (Phospholipid-transporting ATPase;putative phospholipid-transporting ATPase tat-5)
- tftc-1 (GTF3C1 extended winged-helix domain-containing protein)
- trk-1 (Protein kinase domain-containing protein)
- trpp-8 (Trafficking protein particle complex subunit 8)
- trpp-9 (Trafficking protein particle complex subunit 9)
- twk-34 (Potassium channel domain-containing protein)
- uba-1 (E1 ubiquitin-activating enzyme)
- ubr-4 (UBR-type domain-containing protein)
- unc-104 (Kinesin-like protein unc-104)
- unc-116 (Kinesin heavy chain)
- unc-16 (JNK-interacting protein)
- unc-22 (Twitchin;non-specific serine/threonine protein kinase)
- unc-40 (Netrin receptor unc-40)
- unc-77 (Sodium leak channel NALCN)
- unc-79 (Uncoordinated protein 79)
- unc-80 (Protein unc-80)
- unc-82 (Protein kinase domain-containing protein)
- vab-1 (Ephrin receptor 1)
- vab-10 (Calponin-homology (CH) domain-containing protein;GAR domain-containing protein;Microtubule-actin cross-linking factor 1;Nesprin-1;Spectrin beta chain)
- Y70G10A.3 (Solute carrier organic anion transporter family member)
- ZK524.4 (SNF-related serine/threonine-protein kinase)
